negative regulation of macrophage activation
Homo sapiens, Gene Ontology annotations

Any process that stops, prevents, or reduces the frequency, rate or extent of macrophage activation.

Identifier: GO:0043031
Synonyms: down regulation of macrophage activation; down-regulation of macrophage activation; downregulation of macrophage activation; negative regulation of macrophage polarization
Parent terms: is a negative regulation of leukocyte activation; is a regulation of macrophage activation
Regulates: negatively regulates macrophage activation
Child terms with annotated genes: negative regulation of microglial cell activation (8)
Aspect: biological process
Evidence codes: IBA biological aspect of ancestor; IDA direct assay; IEA electronic annotation; IMP mutant phenotype; ISS sequence or structural similarity; NAS non-traceable author statement; TAS traceable author statement

Genes annotated directly (10):
- BPI (bactericidal permeability increasing protein): involved in, IDA PMID:8409400; IBA
- CD200 (CD200 molecule): involved in, IEA; ISS
- FAM76B (family with sequence similarity 76 member B): involved in, IMP PMID:38421448; IEA
- FCGR2B (Fc gamma receptor IIb): involved in, TAS PMID:26683154
- IL31RA (interleukin 31 receptor A): involved in, NAS PMID:11877449
- LRFN5 (leucine rich repeat and fibronectin type III domain containing 5): involved in, ISS; IEA
- MIR130A (microRNA 130a): involved in, IMP PMID:26398698
- NR1H3 (nuclear receptor subfamily 1 group H member 3): involved in, ISS; IEA
- VSIG4 (V-set and immunoglobulin domain containing 4): involved in, IEA
- ZC3H12A (zinc finger CCCH-type containing 12A): acts upstream of, IDA PMID:18178554

Complexes and other annotated entities (1):
- hsa-miR-124-3p: involved in, ISS (occurs in bone marrow macrophage)

Further genes annotated to more specific terms (8):
- CST7 (cystatin F)
- CX3CL1 (C-X3-C motif chemokine ligand 1)
- GRN (granulin precursor)
- LDLR (low density lipoprotein receptor)
- NR1D1 (nuclear receptor subfamily 1 group D member 1)
- PTPRC (protein tyrosine phosphatase receptor type C)
- SYT11 (synaptotagmin 11)
- TAFA3 (TAFA chemokine like family member 3)
